chr2 176150303 176188901
Homo sapiens, miEAA, miRBase Cluster precursor

microRNAs (2):
- hsa-mir-10b
- hsa-mir-7704
